single-stranded DNA-binding protein complex
Escherichia coli K-12, Gene Ontology annotations

A homotetrameric protein complex that is essential for DNA replication. It supercoils the single-stranded DNA preventing DNA duplexing before the polymerase holoenzyme passes and synthesizes the complementary strand. It is also involved in DNA recombination and repair.

Identifier: GO:0044777
Synonyms: SSB complex
Parent terms: is a protein-containing complex; part of nucleoid
Aspect: cellular component
Evidence codes: IPI physical interaction

Genes annotated directly (1):
- ssb (ssDNA-binding protein): part of, IPI PMID:10932248
